# annulate lamellae

Organism: Macaca mulatta
Source: Gene Ontology annotations
Aspect: cellular component
Evidence codes: IEA electronic annotation

Stacks of endoplasmic reticulum (ER) membranes containing a high density of nuclear pores, thought to form from excess nuclear membrane components, that have been described in a number of different cells. Annulate lamellar membranes are continuous with and embedded within the ER.

Genes annotated directly: located in, IEA (4):
- TNPO3 (transportin 3)
- RANBP2 (RAN binding protein 2)
- BICD2 (BICD cargo adaptor 2)
- XPO1 (exportin 1)

Identifier: GO:0005642
Parent terms: is a membrane; part of nuclear outer membrane-endoplasmic reticulum membrane network
